medium-chain fatty acid metabolic process
Xenopus laevis, Gene Ontology annotations

The chemical reactions and pathways involving a medium-chain fatty acid. A medium-chain fatty acid has an aliphatic tail containing 6 to 12 carbons.

Identifier: GO:0051791
Synonyms: medium chain fatty acid metabolic process; medium chain fatty acid metabolism; medium-chain fatty acid metabolism
Parent terms: is a fatty acid metabolic process
Child terms with annotated genes: medium-chain fatty acid biosynthetic process (1)
Aspect: biological process
Evidence codes: IEA electronic annotation

Genes annotated directly (2):
- acadm.L (acyl-CoA dehydrogenase medium chain L homeolog): acts upstream of or within, IEA
- acadm.S (acyl-CoA dehydrogenase medium chain S homeolog): acts upstream of or within, IEA

Further genes annotated to more specific terms (1):
- olah.L (oleoyl-ACP hydrolase L homeolog)
